Organism: Homo sapiens
Source: Enrichr library GO Biological Process 2026
Set type: genes annotated to a Gene Ontology biological process
Resource: http://www.geneontology.org/

Genes (98):
PRKACA, IL6, ABCA12, ISL1, PRKN, ALOX5, TFAP2B, SNAP25, NLGN2, REST, PRKACB, KCNJ11, NOS2, PDX1, PICK1, GHRL, SRI, DOC2B, BAD, IFNG, ADCY5, ACSL4, KCNK16, LRRC8A, BMP8A,
CAPN10, ADRA2A, BMAL1, PER2, ABCC8, GLUD1, GNAS, RAPGEF3, ENSA, INHBB, PRKCA, PRKACG, BRSK2, RAPGEF4, EIPR1, G6PC2, SIRT4, CLOCK, HADH, NR1D1, BLK, CDK16, TCF7L2, SLC30A8, GIPR,
UQCC2, GCK, UCN3, CCL5, RBP4, IRS1, SRRM3, CHGA, STXBP4, TNF, ADRA2C, NR1H4, RFX6, KCNA5, ADCY8, RFX3, SIRT6, IL1B, GPER1, TM7SF3, SOX4, GCG, PSMD9, FOXA2, CELA2A,
IRS2, KCNB1, FFAR1, SYT7, MCU, HNF4A, MIDN, MYRIP, SLC25A22, NEUROD1, GIP, SSTR5, CCN3, IL6R, IL6ST, PPP3CB, FOXO1, MTNR1B, STX1A, FAM3D, NNAT, SLC8B1, AACS

Gene set: Regulation of Insulin Secretion (GO:0050796)
